Transcription factor: ZNF335 (zinc finger protein 335)
Species: Homo sapiens
Database: ChEA3 tissue library, upper GI
Content: genes co-expressed with the factor in samples of this tissue

Co-expressed genes (300):
CTAGE8 OVOL2 ANO9 YES1P1 HSPD1P11 HAS3 WWC1 RP11-295P9.2 RP11-471L13.3 RP11-1319K7.1 RP11-195E2.2 CXorf58 RBP4 GTF3C2 C12orf56 RP11-374M1.9 ZNF491 AC069513.1 OGDH DMRTA2 RPL21P104 AC073264.10 DCP1B PBX4 TBXAS1
TSPAN15 UGT3A1 AC005094.2 RP11-667M19.1 RPL24P8 ACVR1B NPAS2 RPSAP6 CSNK1G2 PLXNB1 LIME1 HMGN1P38 SLC9B1 TCAP RPS4XP15 EXOC7 ITGA3 ITGA2 CHRNA6 LDLRAP1 FBXW4 NADK2 RP4-583P15.14 AGO4 HLA-DOA
ITPR3 TAB2 MST1R ZDHHC11 ALS2CL RPL5P5 LRP10 ARHGAP45 PLXNB2 UBE3C RPL37AP8 BRCA1 ACTN4 ARHGEF19 EPS8L2 AC145212.2 LDLR PSMD3 SMG1P5 RP11-359H3.1 RP11-216M21.1 UVRAG EXOC3 GIT1 FAAH
NLRC5 OBSCN EZR CDC42BPG CAMSAP3 PRR13P2 NFRKB IL22RA1 SCNN1G RPL21P5 CTPS1 PM20D2 ACTG1P20 TOP3B RP11-5A19.5 FLII GTF2H4 BTN2A2 FBXW5 PRAG1 MYO5B DLST CYTH1 CAP1 ITGB5
RBM45 PTPRF TRMT1 FAM124B CTNNA1 CIZ1 USP9YP3 PXDC1 KRT8P45 TMBIM1 GJA1 MFSD2A ELOVL1 ITGB4 CGN RAI1 TUBGCP6 SLC26A6 CPSF1 ACADVL STAT6 IDH1 CAPG PSMD13 SCNN1A
DOCK5 SCN5A CDCP1 ESRRA UGT1A4 CLUH HK1 EDARADD ST14 GPR39 ARHGEF34P LRP5L CCDC71 PVR SRC ZBTB42 RP11-504G3.4 SLC16A6 AC005077.14 MICAL3 RP11-745A24.2 ALG11 NBEAL2 RP11-927P21.7 LAMB3
TAP1 PDGFB CCDC137 DDX3P1 NHLRC1 RHBDF2 SEC16A LSS ABTB2 LDHD TP53TG5 CDK10 CLTB BAIAP2 HACD2 MCIDAS SACK1H PHB1P6 PIEZO1 RHOA TMEM259 PFKP CEP170B AATF SQOR
ABCA7 RETSAT SLC1A3 EDN2 PROM2 CDC42BPB IGLV5-52 ELMO3 HIF1AN SLC12A7 PTPN6 DDR1 RP11-252I14.1 ENTPD6 TAP2 RP11-445P17.5 GPRC5D TUBBP10 TRAPPC10 TUBG1 EXOSC7 TOM1L2 ANAPC2 C11orf91 P4HB
CES2 MYH9 TRIM16 UBC OR7A5 SLC16A13 PACSIN2 ETS2 MINK1 TMEM223 PSAP AUP1 ACE HAAO PLEC CTC-563A5.4 SIN3B ZDHHC3 AOPEP SERPINB8 HOOK2 KRT8P37 RNPS1 EPB41L3 RP13-39P12.2
FGD3 PCDHGA9 PRPF8 SLC20A2 MX1 SRCAP P2RY14 ACKR3 CTD-2501B8.1 TTC7A ARHGEF16 PNPLA6 SLC25A43 GCN1 ARHGDIA PIP5K1A DIAPH1 TUFT1 SDC4 ZC3H7B UBE2FP1 SPINT1 DDX5 RPN1 TNFRSF10B
STX12 C1orf116 HOMER2 ITSN2 PPAN-P2RY11 R3HDML CH507-236L23.2 CH507-338C24.2 KIFC2 TOR4A AGRN EEF2 RIC8A RP11-82O19.2 RAB11FIP1P1 TINAGL1 STAP2 SLC27A4 TMEM63B KRT87P GTPBP2 UGT1A3 JUP SLC4A11 SMG5
LNX2 SERINC3 RAPGEF1 WIPI1 INAVA CDCA4P4 FLNB SPG11 SPR GPR75 TGFA PLEKHA7 PDCD6IP SLC44A2 TBC1D2 NUTM2G RP11-647O20.1 GUCD1 KRT8 PCDH1 HR KRT19 KIRREL1 PILRA RP11-797H7.1
